carcinoma, squamous cell; laryngeal neoplasm; laryngeal neoplasms; squamous cell carcinoma
Homo sapiens, Harmonizome dataset GAD Gene-Disease Associations

disease cluster belonging to disease group cancer (Genetic Association Database)

Set type: disease
Association: gene-disease associations curated from genetic association studies
Measurement: genetic association by data aggregation from genome-wide association and other genetic association studies

Genes (9):
OGG1 NAT2 XRCC1 GSTP1 CYP2E1 GSTM1 CYP1A1 GSTT1 CYP2D6
